Organism: Mus musculus
Source: Mouse Genome Informatics, Mammalian Phenotype annotations of single-gene genotypes

Genes whose perturbation gives this phenotype (12):
- Apaf1 (apoptotic peptidase activating factor 1): Apaf1<Gt(IRESBetageo)XIX18Pgr>/Apaf1<Gt(IRESBetageo)XIX18Pgr> PMID:9753320
- Morc2a (microrchidia 2A): Morc2a<em1(IMPC)Wtsi>/Morc2a<em1(IMPC)Wtsi>
- Ift140 (intraflagellar transport 140): Ift140<cauli>/Ift140<cauli> PMID:24009529
- Hspg2 (perlecan (heparan sulfate proteoglycan 2)): Hspg2<tm1Ref>/Hspg2<tm1Ref> PMID:10579729
- crn (cranioschisis): crn/crn
- Scube1 (signal peptide, CUB domain, EGF-like 1): Scube1<tm1Rbya>/Scube1<tm1Rbya> PMID:18303018
- Lama5 (laminin, alpha 5): Lama5<tm1Jhm>/Lama5<tm1Jhm> PMID:9852162
- Gli3 (GLI-Kruppel family member GLI3): Gli3<Xt-J>/Gli3<Xt-J> PMID:9006072
- Alx1 (ALX homeobox 1): Alx1<tm1Crm>/Alx1<tm1Crm> PMID:8673125
- Ndst1 (N-deacetylase/N-sulfotransferase (heparan glucosaminyl) 1): Ndst1<tm1.1Grob>/Ndst1<tm1.1Grob> PMID:16020517
- Foxc1 (forkhead box C1): Foxc1<tm1Blh>/Foxc1<tm1Blh> PMID:9635428
- Shroom3 (shroom family member 3): Shroom3<Gt(ROSA53)Sor>/Shroom3<Gt(ROSA53)Sor> PMID:10589677

Phenotype: absent neurocranium
missing bones of the skull enclosing the brain
Identifier: MP:0000075
Synonyms: absence of neurocranium
Parent terms: is a abnormal neurocranium morphology
